Organism: Homo sapiens
Source: Enrichr library Elsevier Pathway Collection
Set type: genes taking part in a curated pathway
Resource: http://www.transgene.ru/disease-pathways/

Genes (15):
- ADCY6 (adenylate cyclase 6)
- BRAF (B-Raf proto-oncogene, serine/threonine kinase)
- CHRNA7 (cholinergic receptor nicotinic alpha 7 subunit)
- CREB1 (cAMP responsive element binding protein 1)
- FYN (FYN proto-oncogene, Src family tyrosine kinase)
- GRB2 (growth factor receptor bound protein 2)
- KRAS (KRas proto-oncogene, GTPase)
- MAP2K1 (mitogen-activated protein kinase kinase 1)
- MAP2K2 (mitogen-activated protein kinase kinase 2)
- MAPK1 (mitogen-activated protein kinase 1)
- MAPK3 (mitogen-activated protein kinase 3)
- PTK2 (protein tyrosine kinase 2)
- RAP1A (RAP1A, member of RAS oncogene family)
- RASGRP1 (RAS guanyl releasing protein 1)
- SOS1 (SOS Ras/Rac guanine nucleotide exchange factor 1)

Gene list: CHRNA7 -> CREB Signaling
